Transcription factor: FOXL1 (forkhead box L1)
Species: Homo sapiens
Database: ChEA3 tissue library, colon
Content: genes co-expressed with the factor in samples of this tissue

Co-expressed genes (300):
LCE2A, LCE2C, PLPP4, F3, PCDH18, TBX2, PLAU, WNT5B, LCE2B, P3H2, BDKRB1, PAMR1, ADAMTS19, COL1A1, GPR176, PLAT, COLEC10, KRTAP1-5, CD248, LYPD1, ITGA8, PCSK6, SLC14A1, PDCD1LG2, NSG1,
KRT34, KCNH1, ADAMTS5, RTL3, SPOCD1, LOXL2, WFDC1, GBX2, KRTAP17-1, SYPL2, CBLN2, ECM1, TMEM119, PSG5, HBBP1, COL12A1, MRC2, OR7E47P, STMN1P2, LRRC15, NETO1, MGARP, FSTL1, HS3ST3A1, IGFBP7,
EFEMP2, VAT1L, FIBIN, GLT8D2, CHAC1, PDCL2P2, SPARC, PRRX2, AC004129.7, CD44, COL1A2, RIPOR3, SCN3A, LCE4A, LGALS1, LBH, TMEM158, KISS1, LHFPL6, LOC102723475, UCN2, LRRC17, VASN, TCF21, RP11-100G15.7,
OLFML1, AHRR, FOXF1, HIGD1AP11, BMERB1, NTF3, FAM20C, ANTXR1, FZD8, KRTAP4-12, TRPA1, FZD2, WNT5A, INMT, TP53I11, SYDE1, DRAM1, CHRM2, RECK, PITX1, ARSI, COL11A1, DKK3, MYOZ1, DLL4,
PTGER1, HSPA2, CD274, KRTAP2-1, B3GNT9, AC108463.2, ZNF469, EVA1A, ACVR1, MRAS, GFRA1, TRBV7-5, PALM2AKAP2, BACE1, SCARF2, COCH, STK32B, NBPF3, ANGPT1, CTA-253N17.1, BMP2, IKBIP, ACKR3, RPL23AP84, RP11-217F16.1,
COPZ2, SCUBE1, GLI2, CHN1, ECEL1P2, MMP2, OGFRL1, GDF6, SALL1, FOXF2, ADAM19, RP11-298A10.2, GPX8, SH3RF3, GLIS2, ADAMTS12, ITGB5, TWSG1, BMP10, LPAR3, RDH10, BDNF, CSGALNACT2, MFGE8, TMTC1,
C1orf198, PDGFC, PODN, UMODL1, TSPAN4, PDLIM4, RUSC2, NCKAP5, COL6A1, GSTM1, COL5A1, RND3, CTC-260E6.2, SVEP1, PPME1, ALPK2, KCNF1, LPAR1, RTL8B, MSC, TFAP2A, ABCC4, SLC16A2, SIX1, FSTL3,
COL4A6, KIRREL1, GABARAPL1, GPR37, LOXL1, TPM2, DEGS1, VEGFC, SAMD14, TPBG, RP11-989E6.13, FBLN5, KB-1027C11.4, TRAM1, TRBJ2-4, TMEM130, ST3GAL5, CPZ, SLC39A13, ADAMTS1, C1QTNF2, PRAF2, PDE1C, MXRA8, HOXB2,
STC2, PEA15, HS3ST5, CLEC11A, YAP1P1, PCDHGA4, ANXA5, CYGB, GPC4, SHISAL1, AC138028.1, KLHL29, STEAP3, COL6A3, ATP10A, AC006960.5, ARMC9, REEP2, TGM2, PXDN, CHSY3, HEG1, CALU, C8orf48, CNRIP1,
GLYATL1P2, P3H3, H2BW2, NEXN, EVA1B, TMEM200C, LOXL3, COL5A2, TNFRSF11B, DENND2A, AK5, GPC1, SYT15, RP11-152F13.10, THSD4, RGS20, IGFBP5, AC006987.5, DLC1, GRIA4, CTD-2228K2.1, FARP1, COL7A1, CKAP4, CTD-2224J9.4,
SPATA9, IGDCC4, RFTN1, TRAM2, AC006116.27, TPM4, LAYN, EXT1, CDC42EP3, KIFC3, CORO2B, CHL1, CSDC2, TRBV26OR9-2, EPHA5, SLC16A6, FKBP10, SNX18, TMEM178A, RP11-686D22.3, PGAM5P1, KIF26B, RTL8C, FKBP9, PRNP,
RP11-351O2.2, SGCB, MATN3, SERPINH1, OSMR, ACTB, AC007387.2, ESPNL, VIM, C2CD2, CMKLR1, CAV1, IL11, MASP1, SYNGR1, TGFB1I1, KCNG2, NKX2-3, TIMP3, EHD3, SPON2, PCOLCE, FGFR1, F2R, PCDHB6
